microRNA set: RP5-1033H22.2
Species: Homo sapiens
Database: miEAA, NPInter mature

microRNAs (14):
hsa-miR-106a-3p, hsa-miR-129-5p, hsa-miR-135b-5p, hsa-miR-138-2-3p, hsa-miR-196b-3p, hsa-miR-22-3p, hsa-miR-3118, hsa-miR-338-3p, hsa-miR-3681-3p, hsa-miR-431-5p, hsa-miR-493-5p, hsa-miR-582-3p, hsa-miR-668-3p, hsa-miR-9-5p
